Disease: SATB2-associated syndrome
Species: Drosophila melanogaster
Database: Alliance of Genome Resources disease annotations
Description: A syndrome that has material basis in genetic changes that affect the SATB2 gene and that is characterized by mild to severe intellectual disability, a delayed or absent ability to speak, severe speech anomalies, abnormalities of the palate, teeth anomalies, behavioral issues with or without bone or brain anomalies, and onset before age 2.
Identifier: DOID:0060428
Synonyms: 2q32-q33 microdeletion syndrome; 2q32q33 microdeletion syndrome; chromosome 2q32-q33 deletion syndrome; Glass; Glass Syndrome; monosomy 2q32
Parent terms: is a chromosomal deletion syndrome; is a intellectual disability; is a Multiple Abnormalities
Evidence codes: IEA electronic annotation

Associated genes (1):
- dve (defective proventriculus): implicated, CEA (P{UAS-dve.5.0}unspecified) PMID:39327041 | implicated via orthology, IEA based on SATB2 (Hsa)
